myofibril assembly (GO:0030239)
Danio rerio, FishEnrichr library GO Biological Process 2018

Set type: genes annotated to a Gene Ontology biological process

Genes (51):
mybpc1, popdc1, hs3st1l1, klhl41b, wdr1, unc45b, tmod4, mylk3, pgm5, myom3, myom2b, ttn.2, ache, erbb2, slc8a1a, alpk3a, klhl41a, orai1b, tnni2a, cxcr4a, prox1a, myot, lrrc39, myom1b, flncb,
cryabb, myom1a, tnnt1, tmod2, cx36, cmlc1, mylka, mybpha, septin15, hmcn2, naca, actn2b, myom2a, cryaba, mylkb, tmod1, tln1, mybpc3, mybphb, dmd, vcla, itgb1b, myl7, smyhc1, flii,
megf10
